Organism: Mus musculus
Source: Mouse Genome Informatics, Mammalian Phenotype annotations of single-gene genotypes

Genes whose perturbation gives this phenotype (119):
- Aadacl4 (arylacetamide deacetylase like 4): Aadacl4<em1(IMPC)Ccpcz>/Aadacl4<em1(IMPC)Ccpcz>
- Abcc2 (ATP-binding cassette, sub-family C member 2): Abcc2<tm2b(KOMP)Wtsi>/Abcc2<tm2b(KOMP)Wtsi>
- Adamts1 (ADAM metallopeptidase with thrombospondin type 1 motif 1): Adamts1<tm1Dgen>/Adamts1<tm1Dgen>
- Agl (amylo-1,6-glucosidase, 4-alpha-glucanotransferase): Agl<tm1b(EUCOMM)Wtsi>/Agl<tm1b(EUCOMM)Wtsi>
- Agpat2 (1-acylglycerol-3-phosphate O-acyltransferase 2): Agpat2<tm1Garg>/Agpat2<tm1Garg> PMID:19187773
- Agt (angiotensinogen): Agt<tm1Afu>/Agt<tm1Afu> PMID:9507198
- Alms1 (ALMS1, centrosome and basal body associated): Alms1<Gt(XH152)Byg>/Alms1<Gt(XH152)Byg> PMID:16000322
- Ank1 (ankyrin 1, erythroid): Ank1<ity16>/Ank1<ity16> PMID:23390527
- Ankrd26 (ankyrin repeat domain 26): Ankrd26<Gt(XK525)Byg>/Ankrd26<Gt(XK525)Byg> PMID:18162531
- Ap4e1 (adaptor-related protein complex AP-4, epsilon 1): Ap4e1<tm1b(KOMP)Wtsi>/Ap4e1<tm1b(KOMP)Wtsi>
- Asb7 (ankyrin repeat and SOCS box-containing 7): Asb7<em1(IMPC)Ccpcz>/Asb7<em1(IMPC)Ccpcz>
- Atp12a (ATPase, H+/K+ transporting, nongastric, alpha polypeptide): Atp12a<tm1Ges>/Atp12a<tm1Ges> PMID:9449685
- Bckdk (branched chain ketoacid dehydrogenase kinase): Bckdk<Gt(VICT48)710Lex>/Bckdk<Gt(VICT48)710Lex> PMID:16875466
- Bsg (basigin): Bsg<tm1Tmu>/Bsg<tm1Tmu> PMID:25891969
- Caskin2 (CASK-interacting protein 2): Caskin2<tm1.1(KOMP)Vlcg>/Caskin2<tm1.1(KOMP)Vlcg>
- Cav1 (caveolin 1, caveolae protein): Cav1<tm1Tt>/Cav1<tm1Tt> PMID:12651616
- Cdkn1a (cyclin dependent kinase inhibitor 1A): Cdkn1a<tm1Tyj>/Cdkn1a<tm1Tyj> PMID:15469964
- Cdkn1b (cyclin dependent kinase inhibitor 1B): Cdkn1b<tm1Ako>/Cdkn1b<tm1Ako> PMID:15469964
- Chfr (checkpoint with forkhead and ring finger domains): Chfr<tm1a(KOMP)Wtsi>/Chfr<tm1a(KOMP)Wtsi>
- Clstn3 (calsyntenin 3): Clstn3<tm1b(EUCOMM)Hmgu>/Clstn3<tm1b(EUCOMM)Hmgu>
- Coa6 (cytochrome c oxidase assembly factor 6): Coa6<em1(IMPC)Ccpcz>/Coa6<+>
- Col4a3 (collagen, type IV, alpha 3): Col4a3<tm1b(EUCOMM)Wtsi>/Col4a3<tm1b(EUCOMM)Wtsi>
- Cxcr2 (C-X-C motif chemokine receptor 2): Cxcr2<tm1Mwm>/Cxcr2<tm1Mwm> PMID:16094689
- Cyp11b1 (cytochrome P450, family 11, subfamily b, polypeptide 1): Cyp11b1<tm1Chjk>/Cyp11b1<tm1Chjk> PMID:19029289
- Cys1 (cystin 1): Cys1<cpk>/Cys1<cpk> PMID:3404974; Cys1<cpk>/Cys1<cpk> PMID:4032601; Cys1<cpk>/Cys1<cpk> PMID:17148658
- Dguok (deoxyguanosine kinase): Dguok<tm1.1Anka>/Dguok<tm1.1Anka> PMID:31127938
- Dock11 (dedicator of cytokinesis 11): Dock11<tm2b(KOMP)Wtsi>/Y
- Dzip1l (DAZ interacting protein 1-like): Dzip1l<warpy>/Dzip1l<warpy> PMID:28530676
- Elmod1 (ELMO/CED-12 domain containing 1): Elmod1<tm1b(EUCOMM)Hmgu>/Elmod1<tm1b(EUCOMM)Hmgu>
- Etv6 (ets variant 6): Etv6<em1(IMPC)Rbrc>/Etv6<+>
- Ezh2 (enhancer of zeste 2 polycomb repressive complex 2 subunit): Ezh2<em1Jbn>/Ezh2<+> PMID:29244146
- F10 (coagulation factor X): F10<tm1b(EUCOMM)Hmgu>/F10<+>
- Fabp2 (fatty acid binding protein 2, intestinal): Fabp2<tm1Mto>/Fabp2<tm1Mto> PMID:11023988
- Fads1 (fatty acid desaturase 1): Fads1<tm1.1(KOMP)Vlcg>/Fads1<tm1.1(KOMP)Vlcg>
- Faim2 (Fas apoptotic inhibitory molecule 2): Faim2<tm1Dgen>/Faim2<tm1Dgen>; Faim2<em1(IMPC)Ccpcz>/Faim2<em1(IMPC)Ccpcz>
- Fam120c (family with sequence similarity 120, member C): Fam120c<em1(IMPC)Ccpcz>/Y
- Fbxo41 (F-box protein 41): Fbxo41<tm1.1(KOMP)Vlcg>/Fbxo41<tm1.1(KOMP)Vlcg>
- Fdx2 (ferredoxin 2): Fdx2<em1(IMPC)Rbrc>/Fdx2<em1(IMPC)Rbrc>
- Fkbp5 (FK506 binding protein 5): Fkbp5<tm1b(KOMP)Wtsi>/Fkbp5<tm1b(KOMP)Wtsi>; Fkbp5<tm1b(KOMP)Wtsi>/Fkbp5<+>
- G6pc1 (glucose-6-phosphatase catalytic subunit 1): G6pc1<tm2.2Jyc>/G6pc1<tm2.2Jyc> PMID:19548314
- Gak (cyclin G associated kinase): Gak<em1(IMPC)Ccpcz>/Gak<+>
- Gcgr (glucagon receptor): Gcgr<tm1.1(KOMP)Vlcg>/Gcgr<tm1.1(KOMP)Vlcg>
- Gdf15 (growth differentiation factor 15): Gdf15<tm1Sjl>/Gdf15<tm1Sjl> PMID:23986522
- Gdnf (glial cell line derived neurotrophic factor): Gdnf<tm1Lmgd>/Gdnf<+> PMID:11422733
- Gja8 (gap junction protein, alpha 8): Gja8<tm1b(EUCOMM)Hmgu>/Gja8<tm1b(EUCOMM)Hmgu>
- Gpld1 (glycosylphosphatidylinositol specific phospholipase D1): Gpld1<tm1.1(KOMP)Vlcg>/Gpld1<tm1.1(KOMP)Vlcg>
- Grm6 (glutamate receptor, metabotropic 6): Grm6<tm1b(EUCOMM)Wtsi>/Grm6<tm1b(EUCOMM)Wtsi>
- Grn (granulin): Grn<tm1.1Aidi>/Grn<tm1.1Aidi> PMID:30271659
- Gstk1 (glutathione S-transferase kappa 1): Gstk1<tm1Pgb>/Gstk1<tm1Pgb> PMID:21826057
- Gstz1 (glutathione transferase zeta 1 (maleylacetoacetate isomerase)): Gstz1<tm1Pgb>/Gstz1<tm1Pgb> PMID:15277241
- Hcls1 (hematopoietic cell specific Lyn substrate 1): Hcls1<em1(IMPC)Ccpcz>/Hcls1<em1(IMPC)Ccpcz>
- Hipk2 (homeodomain interacting protein kinase 2): Hipk2<tm2b(EUCOMM)Hmgu>/Hipk2<+>
- Hmx2 (H6 homeobox 2): Hmx2<tm1.1(KOMP)Vlcg>/Hmx2<tm1.1(KOMP)Vlcg>
- Hp (haptoglobin): Hp<tm1Alev>/Hp<tm1Alev> PMID:19176700
- Ids (iduronate 2-sulfatase): Ids<tm1Muen>/Y PMID:17876721
- Il1r1 (interleukin 1 receptor, type I): Il1r1<em1(IMPC)Ccpcz>/Il1r1<em1(IMPC)Ccpcz>
- Invs (inversin): Invs<inv>/Invs<inv> PMID:15213262
- Ism1 (isthmin 1, angiogenesis inhibitor): Ism1<em1(IMPC)Ccpcz>/Ism1<em1(IMPC)Ccpcz>
- Klf3 (Kruppel-like transcription factor 3 (basic)): Klf3<m1Cmhd>/Klf3<+> PMID:23874215; Klf3<Gt(XS0187)Wtsi>/Klf3<Gt(XS0187)Wtsi> PMID:23874215; Klf3<Gt(CH0516)Wtsi>/Klf3<Gt(CH0516)Wtsi> PMID:23874215
- Krt34 (keratin 34): Krt34<em1(IMPC)Ccpcz>/Krt34<em1(IMPC)Ccpcz>
- Krtap17-1 (keratin associated protein 17-1): Krtap17-1<tm1.1(KOMP)Vlcg>/Krtap17-1<tm1.1(KOMP)Vlcg>
- Krtap9-5 (keratin associated protein 9-5): Krtap9-5<em1(IMPC)Ccpcz>/Krtap9-5<em1(IMPC)Ccpcz>
- Lcn2 (lipocalin 2): Lcn2<tm1Aade>/Lcn2<tm1Aade> PMID:20332347
- Lep (leptin): Lep<ob>/Lep<ob> PMID:12453895; Lep<m1Yst>/Lep<m1Yst> PMID:21151569; Lep<ob>/Lep<ob> PMID:20634301
- Lepr (leptin receptor): Lepr<db>/Lepr<db> PMID:26441241
- Lhcgr (luteinizing hormone/choriogonadotropin receptor): Lhcgr<tm1Hht>/Lhcgr<tm1Hht> PMID:15514086
- Lipe (lipase E, hormone sensitive type): Lipe<tm1b(KOMP)Wtsi>/Lipe<tm1b(KOMP)Wtsi>
- Loricrin (loricrin cornified envelope precursor protein): Loricrin<tm1.1(KOMP)Vlcg>/Loricrin<tm1.1(KOMP)Vlcg>; Loricrin<tm1.1(KOMP)Vlcg>/Loricrin<+>
- Lrrk2 (leucine-rich repeat kinase 2): Lrrk2<tm1.2Npa>/Lrrk2<tm1.2Npa> PMID:21828077; Lrrk2<tm2.1Npa>/Lrrk2<tm2.1Npa> PMID:21828077
- Lyst (lysosomal trafficking regulator): Lyst<bg>/Lyst<bg> PMID:408
- Lztr1 (leucine-zipper-like transcriptional regulator, 1): Lztr1<em2Tumg>/Lztr1<+> PMID:39352760
- Mapkbp1 (mitogen-activated protein kinase binding protein 1): Mapkbp1<tm1b(EUCOMM)Hmgu>/Mapkbp1<tm1b(EUCOMM)Hmgu>
- Marveld2 (MARVEL (membrane-associating) domain containing 2): Marveld2<tm1.1Sria>/Marveld2<tm1.1Sria> PMID:23979167
- Marveld3 (MARVEL (membrane-associating) domain containing 3): Marveld3<em1(IMPC)Ccpcz>/Marveld3<em1(IMPC)Ccpcz>
- Mbd6 (methyl-CpG binding domain protein 6): Mbd6<tm1.1(KOMP)Vlcg>/Mbd6<+>
- Mgp (matrix Gla protein): Mgp<tm1Kry>/Mgp<tm1Kry> PMID:21765215
- Mid1ip1 (Mid1 interacting protein 1 (gastrulation specific G12-like (zebrafish))): Mid1ip1<tm1.1(KOMP)Vlcg>/Y
- Mpv17 (MpV17 mitochondrial inner membrane protein): Mpv17/Mpv17 PMID:10820170
- Myo1e (myosin IE): Myo1e<tm1.1Flv>/Myo1e<tm1.1Flv> PMID:19005011
- Myo1g (myosin IG): Myo1g<em1(IMPC)Ccpcz>/Myo1g<em1(IMPC)Ccpcz>
- Nek8 (NIMA (never in mitosis gene a)-related expressed kinase 8): Nek8<jck>/Nek8<jck> PMID:24700869
- Notch3 (notch 3): Notch3<tm1.1(KOMP)Vlcg>/Notch3<tm1.1(KOMP)Vlcg>
- Notum (notum palmitoleoyl-protein carboxylesterase): Notum<Gt(OST172035)Lex>/Notum<Gt(OST172035)Lex> PMID:26926082
- Nphp3 (nephronophthisis 3 (adolescent)): Nphp3<pcy>/Nphp3<pcy> PMID:3712587; Nphp3<pcy>/Nphp3<pcy> PMID:1883968
- Nphs1 (nephrosis 1, nephrin): Nphs1<tm1Ktry>/Nphs1<tm1Ktry> PMID:11136707
- Oca2 (oculocutaneous albinism II): Oca2<p-23DFiOD>/Oca2<p-x> PMID:11074018; Oca2<p-30PUb>/Oca2<p-x> PMID:15051828
- Paqr5 (progestin and adipoQ receptor family member V): Paqr5<em1(IMPC)Ccpcz>/Paqr5<em1(IMPC)Ccpcz>
- Pkd1 (polycystin 1, transient receptor potential channel interacting): Pkd1<tm1.1Pcha>/Pkd1<tm1.1Pcha> PMID:23064367; Pkd1<tm1Shh>/Pkd1<tm1.1Pcha> PMID:23064367
- Pkd2 (polycystin 2, transient receptor potential cation channel): Pkd2<tm1Som>/Pkd2<tm2Som> PMID:20093497
- Pkhd1 (polycystic kidney and hepatic disease 1): Pkhd1<tm2Cjwa>/Pkhd1<tm2Cjwa> PMID:22021705
- Plcb1 (phospholipase C, beta 1): Plcb1<Tg(LGB)56Mbal>/Plcb1<Tg(LGB)56Mbal> PMID:15474310
- Plppr5 (phospholipid phosphatase related 5): Plppr5<em1(IMPC)Ccpcz>/Plppr5<em1(IMPC)Ccpcz>
- Ppargc1a (peroxisome proliferative activated receptor, gamma, coactivator 1 alpha): Ppargc1a<tm1Aztc>/Ppargc1a<+>
- Pramel17 (PRAME like 17): Pramel17<tm1b(KOMP)Wtsi>/Pramel17<tm1b(KOMP)Wtsi>
- Prep (prolyl endopeptidase): Prep<Gt(RRM213)Byg>/Prep<+> PMID:19564876
- Pstpip1 (proline-serine-threonine phosphatase-interacting protein 1): Pstpip1<em1(IMPC)Ccpcz>/Pstpip1<em1(IMPC)Ccpcz>
- Rab32 (RAB32, member RAS oncogene family): Rab32<tm1b(KOMP)Wtsi>/Rab32<tm1b(KOMP)Wtsi>
- Rbmx (RNA binding motif protein, X chromosome): Rbmx<tm2b(KOMP)Wtsi>/Y
- Rdh1 (retinol dehydrogenase 1 (all trans)): Rdh1<tm1.1Jln>/Rdh1<tm1.1Jln> PMID:17435174
- Rmrp (RNA component of mitochondrial RNAase P): Rmrp<em1(IMPC)Ccpcz>/Rmrp<+>
- Siglec1 (sialic acid binding Ig-like lectin 1, sialoadhesin): Siglec1<tm1.1(KOMP)Vlcg>/Siglec1<tm1.1(KOMP)Vlcg>
- Sik1 (salt inducible kinase 1): Sik1<tm1.1(KOMP)Vlcg>/Sik1<tm1.1(KOMP)Vlcg>
- Slc3a1 (solute carrier family 3, member 1): Slc3a1<tm1.1(KOMP)Vlcg>/Slc3a1<tm1.1(KOMP)Vlcg>
- Spin4 (spindlin family, member 4): Spin4<em1Jbn>/Y PMID:36927955; Spin4<em2Jbn>/Y PMID:36927955
- Spink13 (serine peptidase inhibitor, Kazal type 13): Spink13<em1(IMPC)Ccpcz>/Spink13<em1(IMPC)Ccpcz>
- Tcirg1 (T cell, immune regulator 1, ATPase, H+ transporting, lysosomal V0 protein A3): Tcirg1<em1(IMPC)Ccpcz>/Tcirg1<+>
- Thoc1 (THO complex 1): Thoc1<em1(IMPC)Ccpcz>/Thoc1<+>
- Tmem115 (transmembrane protein 115): Tmem115<tm1(KOMP)Vlcg>/Tmem115<+>
- Tmem263 (transmembrane protein 263): Tmem263<em1Gww>/Tmem263<em1Gww> PMID:38241182
- Trak1 (trafficking protein, kinesin binding 1): Trak1<em1(IMPC)Ccpcz>/Trak1<+>
- Trex1 (three prime repair exonuclease 1): Trex1<em1(IMPC)Ccpcz>/Trex1<em1(IMPC)Ccpcz>
- Upk1a (uroplakin 1A): Upk1a<em2Mgef>/Upk1a<em2Mgef> PMID:36042152
- Wdhd1 (WD repeat and HMG-box DNA binding protein 1): Wdhd1<em1(IMPC)Rbrc>/Wdhd1<+>
- Whrn (whirlin): Whrn<wi>/Whrn<wi> PMID:6034501
- Xrcc5 (X-ray repair complementing 5): Xrcc5<em1(IMPC)Ccpcz>/Xrcc5<em1(IMPC)Ccpcz>
- Xylt2 (xylosyltransferase II): Xylt2<tm1Meh>/Xylt2<tm1Meh> PMID:17517600
- Zbed6 (zinc finger, BED type containing 6): Zbed6<tm1.2Sson>/Zbed6<tm1.2Sson> PMID:29440408
- Zmpste24 (zinc metallopeptidase, STE24): Zmpste24<tm1Otin>/Zmpste24<tm1Otin> PMID:11923874
- Zzef1 (zinc finger, ZZ-type with EF hand domain 1): Zzef1<tm2.1(KOMP)Vlcg>/Zzef1<tm2.1(KOMP)Vlcg>

Phenotype: increased kidney weight
greater weight of the organs responsible for urine secretion
Identifier: MP:0003917
Parent terms: is a abnormal kidney weight; is a enlarged kidney
